RRAGB (Homo sapiens): relations recorded in curated interaction databases

RRAGB interacts with APP (BioGRID) [PMID 21832049]; ATP6V1D (IntAct) [PMID 23394946]; BLVRA (IntAct/BioGRID) [PMID 26186194, 28514442, 33961781]; CCR6 (BioGRID) [PMID 33961781]; CD164L2 (IntAct/BioGRID) [PMID 26186194, 28514442]; CDH13 (IntAct/BioGRID) [PMID 28514442]; CDK9 (HPRD) [PMID 11282025]; CHODL (BioGRID) [PMID 33961781]; CKB (BioGRID) [PMID 22863883]; CSE1L (BioGRID) [PMID 22863883]; DEPDC5 (IntAct/BioGRID) [PMID 23723238, 28199315]; FLCN (BioGRID) [PMID 24081491]; FPR2 (IntAct/BioGRID) [PMID 28514442, 33961781]; GPR17 (BioGRID) [PMID 33961781]; GSS (BioGRID) [PMID 22863883]; HLA-DQA1 (BioGRID) [PMID 33961781]; IMMP2L (IntAct/BioGRID) [PMID 31617661]; LAMP1 (IntAct) [PMID 23394946]; LAMP2 (IntAct) [PMID 23394946]; LAMTOR1 (IntAct/DIP/BioGRID) [PMID 20381137, 22980980, 25561175, 25567906, 33961781, 34079125]; LAMTOR2 (IntAct/DIP/BioGRID) [PMID 20381137, 22980980, 25567906, 33961781]; LAMTOR3 (IntAct/BioGRID) [PMID 20381137, 22980980, 25561175, 33961781]; LAMTOR4 (IntAct/BioGRID) [PMID 22980980, 25561175, 33961781]; LAMTOR5 (IntAct/BioGRID) [PMID 22980980, 25561175]; LGALS3 (IntAct/BioGRID) [PMID 26186194, 28514442, 33961781].
RRAGB interacts with LGALS8 (IntAct/BioGRID) [PMID 26186194, 28514442, 33961781]; LGALS9 (IntAct/BioGRID) [PMID 26186194, 28514442, 33961781]; LGALS9B (BioGRID) [PMID 33961781]; LGALS9C (IntAct/BioGRID) [PMID 26186194, 28514442]; MIB1 (BioGRID) [PMID 33961781]; MTOR (BioGRID) [PMID 24337580]; NPRL2 (BioGRID) [PMID 26582740]; NUDT1 (IntAct/BioGRID) [PMID 28514442]; PDHB (BioGRID) [PMID 22863883]; PLEKHM1 (IntAct/BioGRID) [PMID 33452816]; RABGGTB (BioGRID) [PMID 33961781]; RALBP1 (BioGRID) [PMID 33961781]; RASAL1 (BioGRID) [PMID 22863883]; RPTOR (DIP/BioGRID) [PMID 18497260, 21981924, 24337580, 25567906, 33961781]; RRAGA (IntAct) [PMID 25561175]; RRAGC (IntAct/DIP/BioGRID/HPRD) [PMID 11073942, 20381137, 21981924, 22424946, 22980980, 24337580 and 4 more]; RRAGD (IntAct/BioGRID/HPRD) [PMID 11073942, 18497260, 20381137, 22424946, 24337580, 28716898 and 1 more]; SLC38A9 (IntAct/DIP/BioGRID) [PMID 25561175, 25567906]; SPG21 (BioGRID) [PMID 33961781]; SQSTM1 (BioGRID) [PMID 21981924]; SSUH2 (BioGRID) [PMID 33961781]; TAF1 (BIND) [PMID 12808131]; TGOLN2 (IntAct/BioGRID) [PMID 26186194, 28514442]; TMOD1 (BioGRID) [PMID 33961781]; TPCN2 (IntAct/BioGRID) [PMID 28514442, 33961781].
RRAGB interacts with TRIM16 (BioGRID) [PMID 27693506]; TRIM37 (BioGRID) [PMID 29940807]; TRIM67 (BioGRID) [PMID 36215168]; TSC2 (BioGRID) [PMID 24529380]; WDR24 (BioGRID) [PMID 23723238]; YWHAB (BioGRID) [PMID 22863883].
RRAGB is in a complex with RRAGC (IntAct) [PMID 14681455, 23723238, 31601764, 36097072]; RRAGD (IntAct) [PMID 14681455, 23723238, 31601764, 36097072].